Positive Regulation of RNA Splicing (GO:0033120)
Homo sapiens, Enrichr library GO Biological Process 2026

Set type: genes annotated to a Gene Ontology biological process
Resource: http://www.geneontology.org/

Genes (27):
CELF3 CELF4 CLNS1A DAZAP1 DYRK1A ERN1 HABP4 HNRNPLL HSPA1A NCBP1 NUP98 PIK3R1 POLR2A PRDX6 PRMT5 RBM20 RBM22 RBMX SETX SLC38A2 SNW1 STH THRAP3 TRA2B U2AF2
WDR77 ZPR1
